Organism: Rattus norvegicus
Source: Gene Ontology annotations
Aspect: biological process
Evidence codes: ISO sequence orthology

Genes annotated directly (2):
- Wnt5a (Wnt family member 5A): acts upstream of or within, ISO
- Prop1 (PROP paired-like homeobox 1): acts upstream of or within, ISO

Further genes annotated to more specific terms (1):
- Duox2 (dual oxidase 2)

GO term: hypophysis morphogenesis
The process in which the anatomical structures of the hypophysis are generated and organized. The pituitary gland is an endocrine gland that secretes hormones that regulate many other glands.
Identifier: GO:0048850
Synonyms: pituitary gland morphogenesis
Parent terms: is a gland morphogenesis; part of pituitary gland development; part of diencephalon morphogenesis
Child terms with annotated genes: adenohypophysis morphogenesis (1)
